PMC5085707 F1
Homo sapiens, Enrichr library PFOCR Pathways 2023

Study: PMC5085707
Set type: genes read from a pathway figure of a published paper
Resource: https://pfocr.wikipathways.org/

Genes (9):
- CASR (calcium sensing receptor)
- CDH1 (cadherin 1)
- CDH2 (cadherin 2)
- CXCL12 (C-X-C motif chemokine ligand 12)
- CXCR4 (C-X-C motif chemokine receptor 4)
- GAS6 (growth arrest specific 6)
- IL11 (interleukin 11)
- VCAM1 (vascular cell adhesion molecule 1)
- VTN (vitronectin)
